# NFE2L2 regulates pentose phosphate pathway genes

Organism: Homo sapiens
Source: Harmonizome dataset Reactome Pathways 2024
Set type: pathway
Association: protein-pathway associations from curated pathways
Measurement: association by literature curation

Genes (8):
- PGD (phosphogluconate dehydrogenase)
- NFE2L2 (NFE2 like bZIP transcription factor 2)
- TALDO1 (transaldolase 1)
- CREBBP (CREB binding lysine acetyltransferase)
- MAFG (MAF bZIP transcription factor G)
- EP300 (EP300 lysine acetyltransferase)
- TKT (transketolase)
- G6PD (glucose-6-phosphate dehydrogenase)

Link: https://reactome.org/PathwayBrowser/#/R-HSA-9818028
